positive regulation of cytokine activity (GO:0060301)
Homo sapiens, miEAA, GO Annotations indirect mature

microRNAs (15):
hsa-miR-335-5p, hsa-miR-320a-3p, hsa-miR-338-5p, hsa-miR-206, hsa-miR-148a-3p, hsa-miR-1-3p, hsa-miR-16-5p, hsa-miR-186-5p, hsa-miR-124-3p, hsa-miR-26a-5p, hsa-miR-152-3p, hsa-miR-9-5p, hsa-miR-338-3p, hsa-miR-181a-5p, hsa-miR-218-5p
